NAC083 (AT5G13180) (part 1 of 4)
Arabidopsis thaliana, AGRIS AtRegNet

DAP-seq targets, PMID 27203113 (8867):
3BETAHSD/D1, 3xHMG-box1, 4CL1, 4CL5, 4CL8, 5-FCL, 5PTASE11, 5PTase12, A/N-InvB, A/N-InvF, A7, AACT1, AAE1, AAE11, AAE12, AAE17, AAO3, AAP1, AAP3, AAP4, AAP5, AAP6, AAT, AATP1, ABA2,
ABAP1, ABC4, ABCA12, ABCA2, ABCA3, ABCA4, ABCA5, ABCA6, ABCA7, ABCA8, ABCB13, ABCB14, ABCB15, ABCB17, ABCB18, ABCB19, ABCB2, ABCB3, ABCB7, ABCB9, ABCC1, ABCC10, ABCC11, ABCC12, ABCC13,
ABCC14, ABCC4, ABCC5, ABCC6, ABCD1, ABCE3, ABCF2, ABCF3, ABCG10, ABCG11, ABCG12, ABCG15, ABCG16, ABCG17, ABCG18, ABCG19, ABCG2, ABCG21, ABCG23, ABCG26, ABCG29, ABCG31, ABCG33, ABCG35, ABCG38,
ABCG39, ABCG4, ABCG40, ABCG42, ABCG5, ABCG6, ABCG8, ABCG9, ABCI14, ABCI16, ABCI19, ABCI20, ABCI21, ABCI9, ABF2, ABI3, ABI4, ABI5, ABIL3, ABO3, ABO5, ABR1, ABS2, ACA2, ACAT2,
ACBP2, ACD1, ACDO1, ACHT3, ACL5, ACLA-1, ACLB-2, ACO2, ACOS5, ACR3, ACR5, ACR8, ACR9, ACS, ACS11, ACS2, ACS4, ACS5, ACS7, ACS8, ACS9, ACT12, ACT4, ACT9, ACX1,
ACYB-2, ADAP, ADC2, ADCL, ADF5, ADF9, ADK1, ADNT1, ADR1, ADR1-L2, ADS1, ADS4, ADSS, ADT5, AFB5, AFH1, AFO, AFP1, AFP3, AG, AGAL2, AGB1, AGC1.5, AGC1.7, AGD1,
AGD8, AGF1, AGL103, AGL12, AGL20, AGL21, AGL23, AGL24, AGL30, AGL38, AGL39, AGL41, AGL51, AGL55, AGL56, AGL6, AGL62, AGL75, AGL79, AGL8, AGL82, AGL83, AGL86, AGL88, AGL91,
AGL94, AGL95, AGL97, AGL99, AGO1, AGO3, AGO5, AGO7, AGP1, AGP10, AGP12, AGP19, AGP20, AGP23, AGP27, AGP3, AGP41, AGP5, AGT, AHL1, AHL22, AIG1, AIL5, AIR3, AIRP1,
AIRP2, AK-HSDH I, AK-HSDH II, AK3, AKN2, AKR4C8, AL2, AL3, AL7, ALD1, ALDH10A8, ALDH11A3, ALDH2B4, ALDH2B7, ALDH2C4, ALDH3F1, ALDH3H1, ALE1, ALE2, ALF5, ALG10, ALL1, ALMT1, ALMT12, ALPHA DOX2,
ALPHA-SNAP1, ALS3, AME3, AMR1, AMS, AMT1;1, AMT1;2, AMT1;3, AMT1;4, AMT2, AMY1, AMY2, ANAC087, ANN5, ANNAT1, ANNAT4, ANNAT7, AO1, AO4, AOP1, AOP3, AOR, AOX1B, AP4.3A, APA1,
APC1, APC11, APC4, APG8A, APG9, APK2A, APK2B, APL, APO1, APRR2, APRR8, APS1, APS2, APS4, APT4, APT5, APTX, APX3, APX5, APY1, AR192, AR781, ARA12, ARA4, ARA7,
ARAB-1, ARAD2, ARC3, ARCK1, ARD3, ARD4, ARF1, ARF16, ARF1A1C, ARF4, ARF6, ARF9, ARFA1D, ARFA1F, ARG1, ARGAH1, ARGOS, ARI10, ARI12, ARI13, ARI14, ARI16, ARI5, ARI6, ARI9,
ARK3, ARL, ARO1, ARO3, ARO4, ARP1, ARP2, ARPC1A, ARPC3, ARR6, ARR7, ArRABA1h, ARV1, AS2, ASD2, ASE1, ASE3, ASG2, ASG3, ASG5, ASHR2, ASL1, ASL5, ASL9, ASML2,
ASN3, ASP3, ASP4, ASPG1, ASPGA1, ASPGB1, AST91, AT1G01080, AT1G01130, AT1G01150, AT1G01180, AT1G01240, AT1G01305, AT1G01390, AT1G01453, AT1G01500, AT1G01570, AT1G01630, AT1G01660, AT1G01670, AT1G01870, AT1G02020, AT1G02070, AT1G02080, AT1G02460,
AT1G02470, AT1G02540, AT1G02570, AT1G02610, AT1G02630, AT1G02650, AT1G02670, AT1G02770, AT1G02830, AT1G02870, AT1G02990, AT1G03010, AT1G03020, AT1G03070, AT1G03103, AT1G03220, AT1G03390, AT1G03400, AT1G03440, AT1G03457, AT1G03515, AT1G03610, AT1G03620, AT1G03640, AT1G03670,
AT1G03720, AT1G03730, AT1G03740, AT1G03990, AT1G04171, AT1G04230, AT1G04280, AT1G04330, AT1G04350, AT1G04360, AT1G04380, AT1G04430, AT1G04457, AT1G04500, AT1G04570, AT1G04778, AT1G04810, AT1G04970, AT1G04990, AT1G05020, AT1G05040, AT1G05205, AT1G05270, AT1G05330, AT1G05340,
AT1G05370, AT1G05510, AT1G05615, AT1G05675, AT1G05700, AT1G05770, AT1G05920, AT1G05990, AT1G06020, AT1G06100, AT1G06120, AT1G06148, AT1G06340, AT1G06360, AT1G06420, AT1G06590, AT1G06640, AT1G06645, AT1G06790, AT1G06900, AT1G06923, AT1G06990, AT1G07025, AT1G07050, AT1G07120,
AT1G07190, AT1G07210, AT1G07280, AT1G07520, AT1G07560, AT1G07615, AT1G07710, AT1G07747, AT1G07850, AT1G08040, AT1G08120, AT1G08125, AT1G08230, AT1G08280, AT1G08315, AT1G08340, AT1G08400, AT1G08610, AT1G08790, AT1G08800, AT1G08890, AT1G08910, AT1G08940, AT1G09026, AT1G09110,
AT1G09176, AT1G09230, AT1G09260, AT1G09310, AT1G09370, AT1G09390, AT1G09400, AT1G09500, AT1G09575, AT1G09640, AT1G09645, AT1G09680, AT1G09750, AT1G09812, AT1G09935, AT1G10020, AT1G10040, AT1G10090, AT1G10095, AT1G10190, AT1G10330, AT1G10340, AT1G10385, AT1G10400, AT1G10455,
AT1G10538, AT1G10610, AT1G10640, AT1G10750, AT1G10790, AT1G10810, AT1G10890, AT1G10900, AT1G10980, AT1G11030, AT1G11040, AT1G11070, AT1G11090, AT1G11100, AT1G11145, AT1G11160, AT1G11230, AT1G11265, AT1G11280, AT1G11330, AT1G11362, AT1G11410, AT1G11440, AT1G11480, AT1G11500,
AT1G11520, AT1G11572, AT1G11608, AT1G11620, AT1G11640, AT1G11660, AT1G11690, AT1G11770, AT1G11803, AT1G11850, AT1G11860, AT1G11920, AT1G11960, AT1G11990, AT1G12080, AT1G12180, AT1G12211, AT1G12244, AT1G12320, AT1G12380, AT1G12423, AT1G12510, AT1G12650, AT1G12660, AT1G12663,
AT1G12850, AT1G12855, AT1G12870, AT1G12960, AT1G12990, AT1G13195, AT1G13200, AT1G13310, AT1G13370, AT1G13380, AT1G13410, AT1G13605, AT1G13610, AT1G13630, AT1G13640, AT1G13670, AT1G13755, AT1G13830, AT1G13920, AT1G13930, AT1G13940, AT1G13970, AT1G14040, AT1G14048, AT1G14120,
AT1G14130, AT1G14200, AT1G14240, AT1G14260, AT1G14345, AT1G14390, AT1G14450, AT1G14460, AT1G14480, AT1G14580, AT1G14600, AT1G14670, AT1G14710, AT1G14730, AT1G14755, AT1G14780, AT1G14890, AT1G14910, AT1G14940, AT1G14970, AT1G15090, AT1G15385, AT1G15450, AT1G15470, AT1G15530,
AT1G15560, AT1G15590, AT1G15670, AT1G15790, AT1G15800, AT1G15850, AT1G16025, AT1G16170, AT1G16180, AT1G16270, AT1G16320, AT1G16480, AT1G16500, AT1G16515, AT1G16520, AT1G16560, AT1G16760, AT1G16770, AT1G16905, AT1G16950, AT1G16960, AT1G17010, AT1G17130, AT1G17200, AT1G17270,
AT1G17340, AT1G17345, AT1G17360, AT1G17400, AT1G17430, AT1G17615, AT1G17620, AT1G17744, AT1G17780, AT1G17910, AT1G17970, AT1G18060, AT1G18130, AT1G18191, AT1G18265, AT1G18290, AT1G18335, AT1G18360, AT1G18390, AT1G18440, AT1G18485, AT1G18610, AT1G18810, AT1G18820, AT1G18850,
AT1G18910, AT1G18960, AT1G18980, AT1G19086, AT1G19110, AT1G19160, AT1G19170, AT1G19200, AT1G19230, AT1G19260, AT1G19320, AT1G19330, AT1G19390, AT1G19530, AT1G19540, AT1G19600, AT1G19690, AT1G19810, AT1G19835, AT1G19840, AT1G19880, AT1G20100, AT1G20120, AT1G20130, AT1G20132,
AT1G20180, AT1G20230, AT1G20240, AT1G20270, AT1G20280, AT1G20300, AT1G20320, AT1G20360, AT1G20370, AT1G20430, AT1G20460, AT1G20490, AT1G20500, AT1G20520, AT1G20640, AT1G20735, AT1G20740, AT1G20790, AT1G20795, AT1G20820, AT1G20823, AT1G20920, AT1G20940, AT1G20990, AT1G21000,
AT1G21010, AT1G21020, AT1G21090, AT1G21140, AT1G21150, AT1G21220, AT1G21260, AT1G21290, AT1G21300, AT1G21320, AT1G21330, AT1G21340, AT1G21350, AT1G21400, AT1G21525, AT1G21528, AT1G21529, AT1G21580, AT1G21630, AT1G21651, AT1G21810, AT1G21920, AT1G21925, AT1G21973, AT1G21975,
AT1G21990, AT1G22030, AT1G22060, AT1G22065, AT1G22080, AT1G22120, AT1G22160, AT1G22170, AT1G22200, AT1G22230, AT1G22290, AT1G22330, AT1G22350, AT1G22410, AT1G22420, AT1G22460, AT1G22470, AT1G22480, AT1G22490, AT1G22540, AT1G22550, AT1G22570, AT1G22600, AT1G22610, AT1G22660,
AT1G22680, AT1G22810, AT1G23030, AT1G23037, AT1G23040, AT1G23050, AT1G23052, AT1G23130, AT1G23149, AT1G23150, AT1G23200, AT1G23201, AT1G23205, AT1G23240, AT1G23250, AT1G23280, AT1G23300, AT1G23330, AT1G23350, AT1G23390, AT1G23410, AT1G23465, AT1G23510, AT1G23520, AT1G23530,
AT1G23560, AT1G23620, AT1G23640, AT1G23770, AT1G23910, AT1G24010, AT1G24060, AT1G24062, AT1G24110, AT1G24130, AT1G24145, AT1G24148, AT1G24200, AT1G24212, AT1G24250, AT1G24388, AT1G24420, AT1G24430, AT1G24485, AT1G24530, AT1G25240, AT1G25275, AT1G25300, AT1G25400, AT1G25530,
AT1G25550, AT1G26160, AT1G26190, AT1G26200, AT1G26270, AT1G26320, AT1G26380, AT1G26390, AT1G26400, AT1G26410, AT1G26420, AT1G26450, AT1G26540, AT1G26590, AT1G26610, AT1G26620, AT1G26640, AT1G26680, AT1G26720, AT1G26730, AT1G26773, AT1G26790, AT1G26797, AT1G26800, AT1G26850,
AT1G26880, AT1G26890, AT1G26911, AT1G26916, AT1G26921, AT1G26930, AT1G26940, AT1G26950, AT1G26970, AT1G27000, AT1G27050, AT1G27170, AT1G27200, AT1G27213, AT1G27260, AT1G27270, AT1G27350, AT1G27385, AT1G27480, AT1G27570, AT1G27590, AT1G27595, AT1G27670, AT1G27690, AT1G27710,
AT1G27860, AT1G27900, AT1G27930, AT1G27990, AT1G28000, AT1G28020, AT1G28040, AT1G28070, AT1G28080, AT1G28090, AT1G28100, AT1G28160, AT1G28180, AT1G28240, AT1G28260, AT1G28280, AT1G28281, AT1G28304, AT1G28323, AT1G28375, AT1G28400, AT1G28570, AT1G28610, AT1G28640, AT1G28650,
AT1G28660, AT1G28685, AT1G28695, AT1G28700, AT1G28720, AT1G28870, AT1G29010, AT1G29020, AT1G29025, AT1G29060, AT1G29080, AT1G29090, AT1G29100, AT1G29120, AT1G29140, AT1G29160, AT1G29200, AT1G29240, AT1G29270, AT1G29320, AT1G29460, AT1G29475, AT1G29520, AT1G29570, AT1G29600,
AT1G29640, AT1G29650, AT1G29660, AT1G29670, AT1G29680, AT1G29730, AT1G29740, AT1G29760, AT1G29950, AT1G29960, AT1G30050, AT1G30070, AT1G30080, AT1G30130, AT1G30180, AT1G30190, AT1G30200, AT1G30250, AT1G30282, AT1G30320, AT1G30340, AT1G30350, AT1G30475, AT1G30670, AT1G30680,
AT1G30700, AT1G30710, AT1G30730, AT1G30740, AT1G30750, AT1G30760, AT1G30780, AT1G30790, AT1G30820, AT1G30830, AT1G30845, AT1G30860, AT1G30910, AT1G30925, AT1G30945, AT1G31093, AT1G31130, AT1G31300, AT1G31335, AT1G31370, AT1G31380, AT1G31390, AT1G31430, AT1G31450, AT1G31490,
AT1G31520, AT1G31530, AT1G31540, AT1G31550, AT1G31670, AT1G31710, AT1G31720, AT1G31730, AT1G31772, AT1G31780, AT1G31910, AT1G31960, AT1G32030, AT1G32090, AT1G32160, AT1G32172, AT1G32190, AT1G32250, AT1G32385, AT1G32390, AT1G32420, AT1G32460, AT1G32470, AT1G32530, AT1G32583,
AT1G32680, AT1G32700, AT1G32860, AT1G32880, AT1G32890, AT1G32910, AT1G32920, AT1G32970, AT1G32975, AT1G33030, AT1G33102, AT1G33120, AT1G33170, AT1G33220, AT1G33230, AT1G33290, AT1G33320, AT1G33340, AT1G33430, AT1G33440, AT1G33530, AT1G33612, AT1G33670, AT1G33700, AT1G33709,
AT1G33710, AT1G33760, AT1G33890, AT1G33910, AT1G33925, AT1G33950, AT1G34030, AT1G34042, AT1G34050, AT1G34060, AT1G34100, AT1G34110, AT1G34160, AT1G34250, AT1G34315, AT1G34320, AT1G34340, AT1G34420, AT1G34470, AT1G34490, AT1G34500, AT1G34520, AT1G34530, AT1G34545, AT1G34570,
AT1G34575, AT1G34580, AT1G35050, AT1G35130, AT1G35143, AT1G35170, AT1G35330, AT1G35350, AT1G35360, AT1G35420, AT1G35500, AT1G35537, AT1G35630, AT1G35780, AT1G36050, AT1G36070, AT1G36095, AT1G36140, AT1G36200, AT1G36220, AT1G36225, AT1G36440, AT1G36500, AT1G36550, AT1G36622,
AT1G36675, AT1G36730, AT1G36732, AT1G36880, AT1G36890, AT1G36927, AT1G36942, AT1G36980, AT1G37113, AT1G38185, AT1G38710, AT1G40104, AT1G41760, AT1G41835, AT1G41930, AT1G42300, AT1G42430, AT1G42480, AT1G42490, AT1G42700, AT1G42703, AT1G42980, AT1G43010, AT1G43020, AT1G43030,
AT1G43040, AT1G43580, AT1G43600, AT1G43610, AT1G43630, AT1G43665, AT1G43666, AT1G43781, AT1G43835, AT1G43883, AT1G43886, AT1G43895, AT1G43910, AT1G44020, AT1G44045, AT1G44080, AT1G44120, AT1G44160, AT1G44224, AT1G44542, AT1G44707, AT1G44760, AT1G44770, AT1G44835, AT1G44970,
AT1G45063, AT1G45100, AT1G45120, AT1G45211, AT1G45238, AT1G45332, AT1G45545, AT1G45760, AT1G46048, AT1G46336, AT1G46840, AT1G47340, AT1G47350, AT1G47410, AT1G47485, AT1G47530, AT1G47578, AT1G47610, AT1G47730, AT1G47765, AT1G47770, AT1G47790, AT1G47920, AT1G48060, AT1G48070,
AT1G48150, AT1G48195, AT1G48220, AT1G48230, AT1G48250, AT1G48280, AT1G48390, AT1G48400, AT1G48405, AT1G48422, AT1G48510, AT1G48598, AT1G48670, AT1G48730, AT1G48745, AT1G48780, AT1G48830, AT1G48870, AT1G48890, AT1G48953, AT1G48980, AT1G49000, AT1G49032, AT1G49050, AT1G49100,
AT1G49110, AT1G49180, AT1G49200, AT1G49220, AT1G49260, AT1G49280, AT1G49290, AT1G49310, AT1G49390, AT1G49405, AT1G49450, AT1G49470, AT1G49500, AT1G49550, AT1G49560, AT1G49580, AT1G49750, AT1G49790, AT1G49800, AT1G49832, AT1G49870, AT1G49900, AT1G49920, AT1G49960, AT1G49975,
AT1G49980, AT1G50050, AT1G50070, AT1G50100, AT1G50120, AT1G50210, AT1G50280, AT1G50330, AT1G50450, AT1G50470, AT1G50580, AT1G50590, AT1G50630, AT1G50680, AT1G50750, AT1G50770, AT1G50870, AT1G51030, AT1G51035, AT1G51050, AT1G51210, AT1G51230, AT1G51410, AT1G51440, AT1G51540,
AT1G51670, AT1G51790, AT1G51802, AT1G51805, AT1G51810, AT1G51840, AT1G51860, AT1G51870, AT1G51890, AT1G51900, AT1G51910, AT1G51970, AT1G51980, AT1G52060, AT1G52070, AT1G52085, AT1G52110, AT1G52140, AT1G52190, AT1G52210, AT1G52220, AT1G52270, AT1G52315, AT1G52370, AT1G52430,
AT1G52460, AT1G52490, AT1G52560, AT1G52640, AT1G52660, AT1G52696, AT1G52710, AT1G52770, AT1G52790, AT1G52820, AT1G52840, AT1G52857, AT1G52860, AT1G52910, AT1G53010, AT1G53025, AT1G53110, AT1G53180, AT1G53210, AT1G53290, AT1G53330, AT1G53350, AT1G53360, AT1G53370, AT1G53430,
AT1G53530, AT1G53543, AT1G53550, AT1G53560, AT1G53625, AT1G53630, AT1G53635, AT1G53640, AT1G53660, AT1G53780, AT1G53820, AT1G53930, AT1G54010, AT1G54035, AT1G54200, AT1G54220, AT1G54230, AT1G54290, AT1G54530, AT1G54600, AT1G54640, AT1G54740, AT1G54890, AT1G55030, AT1G55050,
AT1G55140, AT1G55152, AT1G55210, AT1G55240, AT1G55265, AT1G55270, AT1G55430, AT1G55440, AT1G55450, AT1G55550, AT1G55604, AT1G55615, AT1G55690, AT1G55700, AT1G55760, AT1G55770, AT1G55830, AT1G55880, AT1G55930, AT1G56030, AT1G56040, AT1G56080, AT1G56090, AT1G56120, AT1G56130,
AT1G56145, AT1G56150, AT1G56230, AT1G56270, AT1G56300, AT1G56380, AT1G56390, AT1G56400, AT1G56423, AT1G56490, AT1G56520, AT1G56710, AT1G57550, AT1G57565, AT1G57580, AT1G57590, AT1G57600, AT1G57610, AT1G57620, AT1G57630, AT1G57650, AT1G57660, AT1G57690, AT1G57720, AT1G57780,
AT1G57790, AT1G57810, AT1G57850, AT1G58010, AT1G58040, AT1G58090, AT1G58120, AT1G58122, AT1G58170, AT1G58225, AT1G58230, AT1G58245, AT1G58280, AT1G58310, AT1G58460, AT1G59453, AT1G59550, AT1G59630, AT1G59675, AT1G59740, AT1G59780, AT1G59850, AT1G59860, AT1G60010, AT1G60160,
AT1G60240, AT1G60320, AT1G60380, AT1G60400, AT1G60460, AT1G60520, AT1G60590, AT1G60680, AT1G60750, AT1G60783, AT1G60890, AT1G60900, AT1G61050, AT1G61060, AT1G61105, AT1G61160, AT1G61200, AT1G61260, AT1G61360, AT1G61400, AT1G61420, AT1G61430, AT1G61440, AT1G61460, AT1G61575,
AT1G61600, AT1G61610, AT1G61620, AT1G61660, AT1G61665, AT1G61688, AT1G61730, AT1G61740, AT1G61750, AT1G61830, AT1G61860, AT1G61880, AT1G61890, AT1G61930, AT1G62030, AT1G62070, AT1G62075, AT1G62090, AT1G62130, AT1G62170, AT1G62181, AT1G62190, AT1G62290, AT1G62305, AT1G62310,
AT1G62320, AT1G62370, AT1G62420, AT1G62450, AT1G62480, AT1G62500, AT1G62510, AT1G62520, AT1G62550, AT1G62630, AT1G62650, AT1G62660, AT1G62680, AT1G62690, AT1G62695, AT1G62760, AT1G62766, AT1G62780, AT1G62820, AT1G62835, AT1G62870, AT1G62981, AT1G63010, AT1G63060, AT1G63100,
AT1G63170, AT1G63210, AT1G63220, AT1G63280, AT1G63300, AT1G63350, AT1G63530, AT1G63540, AT1G63600, AT1G63610, AT1G63630, AT1G63640, AT1G63720, AT1G63740, AT1G63810, AT1G63950, AT1G64010, AT1G64020, AT1G64035, AT1G64050, AT1G64065, AT1G64107, AT1G64180, AT1G64260, AT1G64270,
AT1G64290, AT1G64295, AT1G64320, AT1G64380, AT1G64540, AT1G64600, AT1G64610, AT1G64620, AT1G64800, AT1G64830, AT1G64920, AT1G65070, AT1G65120, AT1G65130, AT1G65140, AT1G65160, AT1G65170, AT1G65342, AT1G65483, AT1G65484, AT1G65560, AT1G65570, AT1G65780, AT1G65810, AT1G65830,
AT1G65870, AT1G65875, AT1G65920, AT1G65940, AT1G66010, AT1G66110, AT1G66130, AT1G66180, AT1G66190, AT1G66210, AT1G66250, AT1G66430, AT1G66450, AT1G66480, AT1G66553, AT1G66620, AT1G66650, AT1G66660, AT1G66710, AT1G66720, AT1G66760, AT1G66780, AT1G66820, AT1G66830, AT1G66860,
AT1G66870, AT1G66890, AT1G66920, AT1G66930, AT1G66940, AT1G66990, AT1G67000, AT1G67020, AT1G67035, AT1G67050, AT1G67105, AT1G67120, AT1G67238, AT1G67240, AT1G67270, AT1G67328, AT1G67340, AT1G67510, AT1G67570, AT1G67700, AT1G67760, AT1G67780, AT1G67855, AT1G67870, AT1G67910,
AT1G67920, AT1G68140, AT1G68160, AT1G68220, AT1G68230, AT1G68238, AT1G68270, AT1G68280, AT1G68360, AT1G68400, AT1G68440, AT1G68490, AT1G68500, AT1G68526, AT1G68568, AT1G68570, AT1G68620, AT1G68630, AT1G68660, AT1G68730, AT1G68810, AT1G68820, AT1G68845, AT1G68850, AT1G68970,
AT1G68980, AT1G69030, AT1G69160, AT1G69190, AT1G69252, AT1G69420, AT1G69450, AT1G69480, AT1G69485, AT1G69520, AT1G69570, AT1G69572, AT1G69580, AT1G69630, AT1G69730, AT1G69760, AT1G69790, AT1G69840, AT1G69860, AT1G69890, AT1G69910, AT1G69990, AT1G70000, AT1G70020, AT1G70030,
AT1G70080, AT1G70110, AT1G70120, AT1G70130, AT1G70200, AT1G70209, AT1G70250, AT1G70270, AT1G70380, AT1G70390, AT1G70420, AT1G70550, AT1G70630, AT1G70640, AT1G70740, AT1G70750, AT1G70780, AT1G70782, AT1G70820, AT1G70880, AT1G70944, AT1G70960, AT1G71000, AT1G71015, AT1G71110,
AT1G71240, AT1G71280, AT1G71300, AT1G71360, AT1G71370, AT1G71410, AT1G71530, AT1G71690, AT1G71710, AT1G71970, AT1G71980, AT1G72100, AT1G72131, AT1G72160, AT1G72180, AT1G72200, AT1G72220, AT1G72270, AT1G72290, AT1G72350, AT1G72430, AT1G72460, AT1G72480, AT1G72490, AT1G72500,
AT1G72510, AT1G72590, AT1G72620, AT1G72700, AT1G72780, AT1G72800, AT1G72890, AT1G73020, AT1G73040, AT1G73160, AT1G73180, AT1G73200, AT1G73340, AT1G73350, AT1G73480, AT1G73490, AT1G73580, AT1G73600, AT1G73602, AT1G73610, AT1G73655, AT1G73750, AT1G73760, AT1G73810, AT1G73850,
AT1G73875, AT1G73890, AT1G74010, AT1G74290, AT1G74320, AT1G74360, AT1G74410, AT1G74458, AT1G74490, AT1G74530, AT1G74640, AT1G74750, AT1G74820, AT1G74830, AT1G74870, AT1G74910, AT1G74940, AT1G75050, AT1G75090, AT1G75160, AT1G75180, AT1G75260, AT1G75460, AT1G75510, AT1G75550,
AT1G75580, AT1G75600, AT1G75610, AT1G75670, AT1G75710, AT1G75730, AT1G75760, AT1G75800, AT1G76010, AT1G76110, AT1G76200, AT1G76240, AT1G76250, AT1G76280, AT1G76290, AT1G76360, AT1G76370, AT1G76580, AT1G76590, AT1G76600, AT1G76620, AT1G76630, AT1G76770, AT1G76800, AT1G76880,
AT1G76892, AT1G76910, AT1G76940, AT1G76980, AT1G77010, AT1G77095, AT1G77145, AT1G77190, AT1G77220, AT1G77280, AT1G77480, AT1G77530, AT1G77655, AT1G77660, AT1G77730, AT1G77750, AT1G77765, AT1G77770, AT1G77790, AT1G77830, AT1G77840, AT1G77855, AT1G77885, AT1G77890, AT1G77930,
AT1G77932, AT1G78010, AT1G78070, AT1G78110, AT1G78150, AT1G78230, AT1G78280, AT1G78400, AT1G78450, AT1G78520, AT1G78620, AT1G78720, AT1G78750, AT1G78820, AT1G78840, AT1G78865, AT1G78940, AT1G78990, AT1G79120, AT1G79130, AT1G79150, AT1G79245, AT1G79390, AT1G79470, AT1G79480,
AT1G79620, AT1G79660, AT1G80020, AT1G80060, AT1G80120, AT1G80150, AT1G80170, AT1G80180, AT1G80250, AT1G80320, AT1G80500, AT1G80520, AT1G80530, AT1G80540, AT1G80580, AT1G80620, AT1G80831, AT1G80850, AT1G80940, AT1G80960, AT2G01023, AT2G01275, AT2G01330, AT2G01480, AT2G01554,
AT2G01560, AT2G01580, AT2G01610, AT2G01780, AT2G01820, AT2G01900, AT2G01913, AT2G01920, AT2G01970, AT2G01990, AT2G02050, AT2G02170, AT2G02190, AT2G02330, AT2G02370, AT2G02400, AT2G02590, AT2G02720, AT2G02770, AT2G02780, AT2G02830, AT2G02835, AT2G02890, AT2G02900, AT2G03000,
AT2G03100, AT2G03110, AT2G03200, AT2G03250, AT2G03330, AT2G03360, AT2G03380, AT2G03460, AT2G03500, AT2G03505, AT2G03550, AT2G03565, AT2G03580, AT2G03610, AT2G03667, AT2G03740, AT2G03750, AT2G03810, AT2G03850, AT2G03955, AT2G03970, AT2G03980, AT2G04045, AT2G04047, AT2G04070,
AT2G04150, AT2G04170, AT2G04190, AT2G04220, AT2G04250, AT2G04305, AT2G04420, AT2G04480, AT2G04495, AT2G04540, AT2G04580, AT2G04590, AT2G04625, AT2G04675, AT2G04700, AT2G04810, AT2G04820, AT2G04840, AT2G04860, AT2G05060, AT2G05090, AT2G05120, AT2G05200, AT2G05280, AT2G05320,
AT2G05330, AT2G05360, AT2G05410, AT2G05420, AT2G05490, AT2G05518, AT2G05530, AT2G05590, AT2G05600, AT2G05715, AT2G05720, AT2G05730, AT2G05740, AT2G05803, AT2G05812, AT2G05910, AT2G05920, AT2G05960, AT2G06025, AT2G06060, AT2G06140, AT2G06296, AT2G06560, AT2G06770, AT2G06840,
AT2G06875, AT2G06890, AT2G06908, AT2G06922, AT2G06930, AT2G07213, AT2G07420, AT2G07530, AT2G07550, AT2G07635, AT2G08986, AT2G10130, AT2G10250, AT2G10265, AT2G10440, AT2G10450, AT2G10460, AT2G10530, AT2G10602, AT2G10800, AT2G10940, AT2G10990, AT2G11190, AT2G11220, AT2G11235,
AT2G11640, AT2G11720, AT2G11778, AT2G11880, AT2G12320, AT2G12325, AT2G12340, AT2G12475, AT2G12646, AT2G12770, AT2G12855, AT2G12890, AT2G13116, AT2G13160, AT2G13274, AT2G13460, AT2G13590, AT2G13623, AT2G13630, AT2G13706, AT2G13990, AT2G14045, AT2G14070, AT2G14090, AT2G14110,
AT2G14200, AT2G14220, AT2G14290, AT2G14370, AT2G14430, AT2G14440, AT2G14500, AT2G14510, AT2G14535, AT2G14550, AT2G14605, AT2G14690, AT2G14700, AT2G14810, AT2G14830, AT2G14835, AT2G14870, AT2G14878, AT2G14880, AT2G14910, AT2G14980, AT2G15045, AT2G15220, AT2G15270, AT2G15300,
AT2G15325, AT2G15340, AT2G15345, AT2G15710, AT2G15730, AT2G15760, AT2G15770, AT2G15800, AT2G15830, AT2G15850, AT2G15910, AT2G16050, AT2G16190, AT2G16220, AT2G16230, AT2G16270, AT2G16300, AT2G16310, AT2G16367, AT2G16380, AT2G16450, AT2G16505, AT2G16520, AT2G16530, AT2G16580,
AT2G16660, AT2G16668, AT2G16670, AT2G16710, AT2G16730, AT2G16760, AT2G16890, AT2G16895, AT2G16960, AT2G16990, AT2G17000, AT2G17010, AT2G17043, AT2G17050, AT2G17060, AT2G17064, AT2G17070, AT2G17080, AT2G17110, AT2G17160, AT2G17170, AT2G17210, AT2G17300, AT2G17320, AT2G17460,
AT2G17477, AT2G17490, AT2G17530, AT2G17540, AT2G17556, AT2G17590, AT2G17610, AT2G17680, AT2G17723, AT2G17740, AT2G17760, AT2G17845, AT2G17860, AT2G17960, AT2G18070, AT2G18090, AT2G18140, AT2G18150, AT2G18193, AT2G18245, AT2G18270, AT2G18330, AT2G18340, AT2G18370, AT2G18480,
AT2G18540, AT2G18570, AT2G18690, AT2G18721, AT2G18780, AT2G18840, AT2G18860, AT2G18876, AT2G18890, AT2G18917, AT2G18970, AT2G18980, AT2G19010, AT2G19180, AT2G19200, AT2G19210, AT2G19220, AT2G19230, AT2G19290, AT2G19310, AT2G19350, AT2G19410, AT2G19460, AT2G19610, AT2G19630
